Organism: Candida albicans SC5314
Source: Gene Ontology annotations
Aspect: cellular component
Evidence codes: IEA electronic annotation

Genes annotated directly (1):
- CAALFM_CR06450WA (polynucleotide 5'-hydroxyl-kinase): located in, IEA

GO term: perinucleolar compartment
The perinucleolar compartment (PNC) is a subnuclear structure associated with, but structurally distinct from, the nucleolus. The PNC contains large amounts of the heterogeneous nuclear ribonucleoprotein complex (hnRNP) called hnRNP 1 (PTB). Many RNA binding proteins as well as RNA polymerase III transcripts are highly enriched in this compartment. PTB and pol III transcripts are required for the integrity of the PNC.
Identifier: GO:0097356
Synonyms: perinucleolar region
Parent terms: is a cellular anatomical structure; part of nuclear lumen
